# negative regulation of fibroblast proliferation

Organism: Homo sapiens
Source: Harmonizome dataset GO Biological Process Annotations 2015
Set type: biological process

Any process that stops, prevents, or reduces the frequency, rate or extent of multiplication or reproduction of fibroblast cells. (Gene Ontology, GO_0048147)

Genes (28):
- SFRP1 (secreted frizzled related protein 1)
- CD300A (CD300a molecule)
- SKI (SKI proto-oncogene)
- B4GALT7 (beta-1,4-galactosyltransferase 7)
- IFI30 (IFI30 lysosomal thiol reductase)
- MED31 (mediator complex subunit 31)
- DACH1 (dachshund family transcription factor 1)
- BAX (BCL2 associated X, apoptosis regulator)
- DAB2IP (DAB2 interacting protein)
- MED25 (mediator complex subunit 25)
- TP53 (tumor protein p53)
- GSTP1 (glutathione S-transferase pi 1)
- EMD (emerin)
- MYC (MYC proto-oncogene, bHLH transcription factor)
- PARP10 (poly(ADP-ribose) polymerase family member 10)
- PPARG (peroxisome proliferator activated receptor gamma)
- CDC73 (cell division cycle 73)
- PEX2 (peroxisomal biogenesis factor 2)
- FTH1 (ferritin heavy chain 1)
- NF1 (neurofibromin 1)
- LTA (lymphotoxin alpha)
- TRIM32 (tripartite motif containing 32)
- SOD2 (superoxide dismutase 2)
- AGTR2 (angiotensin II receptor type 2)
- NUPR1 (nuclear protein 1, transcriptional regulator)
- C1QL4 (complement C1q like 4)
- MORC3 (MORC family CW-type zinc finger 3)
- PMAIP1 (phorbol-12-myristate-13-acetate-induced protein 1)

Link: http://amigo.geneontology.org/amigo/term/GO:0048147
